# rete testis obstruction

Organism: Mus musculus
Source: Mouse Genome Informatics, Mammalian Phenotype annotations of single-gene genotypes

any impediment or blockage of the network of canals at the termination of the straight tubules in the mediastinum testis

Genes whose perturbation gives this phenotype (2):
- Lgr4 (leucine-rich repeat-containing G protein-coupled receptor 4): Lgr4<Gt(pGT0TMpfs)1Wcs>/Lgr4<Gt(pGT0TMpfs)1Wcs> PMID:16406039
- Nr0b1 (nuclear receptor subfamily 0, group B, member 1): Nr0b1<tm1.1Lja>/Y PMID:11564714

Identifier: MP:0006417
Synonyms: blockade of rete testis
Parent terms: is a abnormal rete testis morphology
